Organism: Homo sapiens
Source: Enrichr library Orphanet Augmented 2021
Set type: genes associated with a disease
Resource: http://www.orphadata.org/

Genes (102):
MNDA, ALOX5AP, RNASE6, CTSS, CD53, LCP1, CYBB, MYO1F, RGS1, FCGR2B, ARHGAP9, CD1C, NCF4, JAML, CIITA, TLR7, FGD2, SELL, IGHM, SLAMF7, HLA-DQB1, ITGAX, GPR65, ARHGAP30, FCGR3A,
SLA, LCP2, LSP1, MS4A1, IL10RA, CCR5, IGKC, BIN2, CYTH4, TYROBP, FCER1G, HAVCR2, LILRB2, CD84, ITGAM, SYK, RASAL3, AOAH, FCGR2C, CD86, CD48, TASL, HLA-DRB1, CD300A, LY86,
ALOX5, IL2RG, MS4A7, SLAMF1, CD74, NCKAP1L, LAPTM5, LILRB1, IRF8, GIMAP5, NAPSB, PTPRC, LGALS9, DOK2, GPR183, ITGB2, ADA2, CYTIP, NCF1, DOCK8, NCF1B, IKZF1, ITGAL, GIMAP4, GIMAP7,
SPI1, PIK3R5, AIF1, FGL2, PLEK, HCLS1, SNX20, HCK, PARVG, IRAG2, IGHG1, CCL4, MS4A14, CD52, MPEG1, PIK3R6, TAGAP, TMEM273, CSF2RB, FGR, GIMAP6, CCR1, NCF1C, WDFY4, IL16,
GIMAP8, SASH3

Gene set: Pediatric multiple sclerosis ORPHA:477738
